Organism: Mus musculus
Source: Gene Ontology annotations
Aspect: molecular function
Evidence codes: IBA biological aspect of ancestor; IDA direct assay; IEA electronic annotation; ISO sequence orthology; ISS sequence or structural similarity

Genes annotated directly (7):
- Rc3h1 (RING CCCH (C3H) domains 1): enables, IEA; ISO
- Rc3h2 (ring finger and CCCH-type zinc finger domains 2): enables, IDA (has input ComplexPortal:CPX-2771; part of nuclear-transcribed mRNA catabolic process, deadenylation-dependent decay) PMID:28165457
- Srsf3 (serine and arginine-rich splicing factor 3): enables, ISS; IEA; ISO
- Zfp36 (zinc finger protein 36): enables, IBA; IEA; ISO
- Zfp36l1 (zinc finger protein 36, C3H type-like 1): enables, IBA
- Zfp36l2 (zinc finger protein 36, C3H type-like 2): enables, IBA
- Zfp36l3 (zinc finger protein 36, C3H type-like 3): enables, IBA

GO term: protein-RNA sequence-specific adaptor activity
A protein adaptor activity characterized by the capacity to selectively recognize and interact with RNA molecules in a sequence-specific manner. Entities possessing this activity typically exhibit discerning binding preferences for specific nucleotide sequences within RNA molecules, enabling the identification and engagement of distinct RNA motifs or structural elements. This function is integral to various biological processes, including RNA processing, transport, and regulatory mechanisms, contributing to the specificity and precision of cellular RNA-related activities.
Identifier: GO:0160134
Parent terms: is a protein-RNA adaptor activity
